extracellular vesicle
Caenorhabditis elegans, Gene Ontology annotations

Any vesicle that is part of the extracellular region.

Identifier: GO:1903561
Parent terms: is a vesicle; is a extracellular membrane-bounded organelle
Child terms with annotated genes: prominosome (1)
Aspect: cellular component
Evidence codes: EXP inferred from experiment; IDA direct assay; IEA electronic annotation

Genes annotated directly (2):
- ttll-11 (Tubulin polyglutamylase ttll-11): located in, EXP PMID:29129530; IEA
- ttr-52 (Transthyretin-like protein 52): located in, IDA (existence starts and ends during apoptotic process) PMID:22727702

Further genes annotated to more specific terms (1):
prmn-1
